GO term: postsynaptic actin cytoskeleton organization
Species: Gallus gallus
Database: Gene Ontology annotations
Description: A process that is carried out at the cellular level which results in the assembly, arrangement of constituent parts, or disassembly of cytoskeletal structures comprising actin filaments and their associated proteins in the postsynaptic actin cytoskeleton.
Identifier: GO:0098974
Parent terms: is a actin cytoskeleton organization; is a postsynaptic cytoskeleton organization
Aspect: biological process
Evidence codes: IBA biological aspect of ancestor; IEA electronic annotation

Genes annotated directly (3):
- DBN1 (drebrin 1): involved in, IBA
- DBNL (drebrin like): involved in, IBA
- LOC107056280 (drebrin-like): involved in, IBA

Genes annotated directly: involved in, IEA (6):
- ACTB (actin, beta)
- ACTG1 (actin gamma 1)
- ACTG1L (actin gamma 1 like)
- MYH10 (myosin, heavy chain 10, non-muscle)
- SRCIN1 (SRC kinase signaling inhibitor 1)
- WASF2 (WAS protein family member 2)
